positive regulation of myosin-light-chain-phosphatase activity (GO:0035508)
Homo sapiens, miEAA, GO Annotations indirect mature

microRNAs (35):
- hsa-miR-1207-5p
- hsa-miR-5700
- hsa-miR-518d-5p
- hsa-miR-1271-5p
- hsa-miR-30d-5p
- hsa-miR-448
- hsa-miR-30c-5p
- hsa-miR-4736
- hsa-miR-518f-5p
- hsa-miR-4761-3p
- hsa-miR-1179
- hsa-miR-30a-5p
- hsa-miR-4645-3p
- hsa-miR-518e-5p
- hsa-miR-30e-5p
- hsa-miR-182-5p
- hsa-miR-526a-5p
- hsa-miR-519a-5p
- hsa-miR-4763-3p
- hsa-miR-93-3p
- hsa-miR-520c-5p
- hsa-miR-96-5p
- hsa-miR-7150
- hsa-miR-522-5p
- hsa-miR-5007-3p
- hsa-miR-215-5p
- hsa-miR-3662
- hsa-miR-519b-5p
- hsa-miR-4777-5p
- hsa-miR-192-5p
- hsa-miR-10a-5p
- hsa-miR-3616-3p
- hsa-miR-523-5p
- hsa-miR-519c-5p
- hsa-miR-30b-5p
